# chronic progressive external ophthalmoplegia

Organism: Rattus norvegicus
Source: Alliance of Genome Resources disease annotations
Evidence codes: IEA electronic annotation

A mitochondrial myopathy characterized by weakness of extraocular muscles, usually evident from bilateral ptosis and/or ophthalmoplegia, that has material basis in mitochondrial DNA deletions.

Associated genes (3):
- Slc25a4 (solute carrier family 25 member 4): implicated via orthology, IEA based on SLC25A4 (Hsa)
- Polg (DNA polymerase gamma, catalytic subunit): implicated via orthology, IEA based on MIP1 (Sce), POLG (Hsa)
- Twnk (twinkle mtDNA helicase): implicated via orthology, IEA based on TWNK (Hsa)

Further genes annotated to more specific terms (13):
Dguok, Dna2, Polg2, Rnaseh1, Rrm1, Rrm2b, Slc25a31, Slc25a5, Slc25a5-ps11, Slc25a5-ps9, Tfam, Tk2, Top3a

Identifier: DOID:12558
Synonyms: CPEO; Graefe's disease; Graefe disease; Mitochondrial Ocular Myopathy; ocular muscular dystrophy; Ocular Myopathy of Von Graefe Fuchs
Parent terms: is a ophthalmoplegia; is a mitochondrial myopathy
Child terms with annotated genes: autosomal dominant progressive external ophthalmoplegia with mitochondrial DNA deletions 2 (5); autosomal dominant progressive external ophthalmoplegia with mitochondrial DNA deletions 5 (2); autosomal dominant progressive external ophthalmoplegia with mitochondrial DNA deletions 6 (1); autosomal dominant progressive external ophthalmoplegia with mitochondrial DNA deletions 3 (1); autosomal dominant progressive external ophthalmoplegia 1 (1); autosomal dominant progressive external ophthalmoplegia with mitochondrial DNA deletions 4 (3); Kearns-Sayre syndrome (1); Progressive External Ophthalmoplegia with Mitochondrial DNA Deletions, Autosomal Recessive (6)
